# protein localization to bicellular tight junction

Organism: Canis lupus familiaris
Source: Gene Ontology annotations
Aspect: biological process
Evidence codes: IEA electronic annotation

A process in which a protein is transported to, or maintained in, a location within a bicellular tight junction.

Genes annotated directly (1):
- CDH5 (cadherin 5): involved in, IEA

Identifier: GO:1902396
Synonyms: protein localisation in tight junction; protein localisation to tight junction; protein localization in tight junction
Parent terms: is a protein localization to cell-cell junction
